# establishment of cell polarity

Organism: Sus scrofa
Source: Gene Ontology annotations
Aspect: biological process
Evidence codes: IBA biological aspect of ancestor; IEA electronic annotation

The specification and formation of anisotropic intracellular organization or cell growth patterns.

Genes annotated directly (4):
- FAM89B (family with sequence similarity 89 member B): involved in, IBA; IEA
- PRICKLE1 (prickle planar cell polarity protein 1): involved in, IBA; IEA
- SDCCAG8 (SHH signaling and ciliogenesis regulator SDCCAG8): involved in, IBA; IEA
- STK11 (serine/threonine kinase 11): involved in, IEA; IBA

Genes annotated directly: involved in, IBA (9):
CDC42, RHOV, PARD3B, PRKCZ, BRSK2, PRKCI, RHOU, RHOJ, PARD3

Genes annotated directly: involved in, IEA (10):
- EPHB1 (EPH receptor B1)
- CLASP1 (cytoplasmic linker associated protein 1)
- MARK2 (microtubule affinity regulating kinase 2)
- ARL14 (ADP ribosylation factor like GTPase 14)
- BRSK1 (BR serine/threonine kinase 1)
- CLASP2 (cytoplasmic linker associated protein 2)
- PHLDB2 (pleckstrin homology like domain family B member 2)
- RAB11FIP2 (RAB11 family interacting protein 2)
- ALPK2 (alpha kinase 2)
- CRB2 (crumbs cell polarity complex component 2)

Further genes annotated to more specific terms (43):
AMOT AMOTL1 AMOTL2 ARHGEF2 CCDC66 CCL19 CDK5RAP2 CENPA DCTN1 ENKD1 FBF1 FERMT1 FRMD4A FRMD4B GJA1 GPSM1 GPSM2 HDAC3 HTT INPPL1 ITGB1 KAT5 LLGL2 MISP MOS
MYO18A MYO9A NDC80 NSFL1C NUMA1 PAFAH1B1 PKHD1 RHOA SCRIB SH3BP1 SIPA1L3 SKA1 SKA2 SKA3 SPDL1 SYNE4 UBXN2B ZW10

Identifier: GO:0030010
Synonyms: cell polarization
Parent terms: is a establishment or maintenance of cell polarity
Child terms with annotated genes: establishment of lymphocyte polarity (2); establishment of cell polarity involved in ameboidal cell migration (3); establishment of spindle orientation (28); establishment of monopolar cell polarity (6); establishment of bipolar cell polarity (1); establishment of epithelial cell polarity (11)
